pulmonary myocardium development
Canis lupus familiaris, Gene Ontology annotations

The progression of the pulmonary myocardium over time, from its initial formation to the mature structure. The pulmonary myocardium is the myocardial tissue present in the pulmonary vein.

Identifier: GO:0003350
Parent terms: is a striated muscle tissue development; part of venous blood vessel development
Aspect: biological process
Evidence codes: IEA electronic annotation

Genes annotated directly (1):
- SEMA3C (semaphorin 3C): involved in, IEA
